Organism: Homo sapiens
Source: Probes & Drugs

Targets (6):
- ENPP2 (ectonucleotide pyrophosphatase/phosphodiesterase 2): biochemical pActivity 4.99; cellular pActivity 6.48
- GPBAR1 (G protein-coupled bile acid receptor 1): cellular pActivity 4.41
- ITGA5 (integrin subunit alpha 5): activator
- NR1H4 (nuclear receptor subfamily 1 group H member 4): cellular pActivity 4.17
- PLA2G1B (phospholipase A2 group IB): biochemical pActivity 5.0
- SLC10A2 (solute carrier family 10 member 2): cellular pActivity 4.55

Compound: tauroursodeoxycholic acid
